Organism: Caenorhabditis elegans
Source: WormEnrichr library Coexpression Predicted GO Biological Process 2018
Set type: genes predicted for the term from their co-expression with genes already linked to it

Genes (200):
sqt-2, acn-1, wrt-4, T09E11.10, C56G2.4, lon-3, gpa-17, bbs-2, copg-1, ptr-18, mksr-2, col-73, unc-3, bbs-8, lon-8, T06A4.1, tsp-14, zipt-17, mnr-1, dpy-3, aptf-1, ptb-1, dyf-1, gmd-2, dhhc-11,
bus-4, lagr-1, mksr-1, nas-6, ZK792.7, Y38C1AB.1, phy-4, tfg-1, bus-2, swt-5, ifta-2, dpy-4, lpr-1, lpr-4, pfut-1, C47F8.5, ptr-4, alp-1, W03F9.4, rin-1, dyf-6, bli-2, ehn-3, let-4, R07B7.9,
bli-1, osm-12, lgc-44, F11A10.6, F26E4.3, nas-37, lgc-20, ceh-28, osm-6, ets-5, W03G11.3, sec-23, xbx-1, bus-22, F26A10.2, asd-2, lgc-28, ceh-34, sfrp-1, acr-10, sgn-1, ceh-31, col-48, C30A5.10, che-13,
bus-17, tpst-1, mlt-10, bre-1, bus-24, pst-2, B0205.4, hlh-6, srf-3, F35H10.10, K02G10.5, elo-3, blmp-1, clhm-1, tsn-1, twf-2, acr-11, Y41D4A.4, jkk-1, nhx-9, dpy-18, T06A4.3, rrc-1, cav-2, bed-3,
set-27, plpp-1.2, rhgf-2, nmgp-1, hlh-13, aqp-4, agmo-1, ceh-22, T01D1.4, E03H4.3, glct-3, wrt-8, Y18H1A.9, calf-1, ift-20, F36H9.5, dpy-11, sqt-3, ntp-1, copb-1, lim-7, dpy-5, cky-1, bus-18, W04G5.5,
rol-6, bbs-1, nab-1, mboa-1, exc-7, ift-74, wrt-1, K07C11.10, T15D6.5, tba-6, dct-14, grh-1, W09D10.5, moe-3, suro-1, col-71, nhr-258, galt-1, dpy-1, copa-1, ptr-1, bus-8, glr-8, copb-2, exc-6,
elf-1, qua-1, col-105, acr-14, pst-1, tmem-231, dpy-7, cdf-2, dnj-25, lgc-27, cpt-4, dpy-2, col-14, aat-4, dma-1, W02B12.1, srh-303, dpy-13, twk-11, eat-2, abch-1, gbf-1, R05G6.5, lin-42, F11E6.8,
sams-1, T09F5.1, madf-5, lin-44, lgc-34, C14H10.3, dyf-18, inpp-1, jbts-14, arl-3, daf-6, unc-42, mks-3, sup-9, C47F8.3, mks-2, nstp-9, ces-1, nphp-1, ast-1, F14B6.4, lpr-6, D2063.1, sqt-1, glf-1

Gene set: protein autoprocessing (GO:0016540)
